Organism: Mus musculus
Source: UniBind robust binding sites (part 2 of 5)
Method: ChIP-seq peaks with a well-placed motif match, within 1000 bases of a transcription start site; from most of the collection's experiments

Genes with a site, most supported first, continued:
Osbpl1a, Ss18, Kctd1, Garem1, Mapre2, ENSMUSG00000086287, Zfp397, Zfp24, Galnt1, Slc39a6, Elp2, Mocos, Tpgs2, AW554918, Pik3c3, Wdr33, Sft2d3, Iws1, Map3k2, Stard4, Epb41l4a, Apc, Srp19, Reep5, Pkd2l2,
Fam13b, Cdc23, Fam53c, Reep2, Hspa9, Ctnna1, Sil1, Gm50149, Snhg4, Paip2, Gm50163, Ube2d2a, Pura, Cystm1, Ankhd1, Sra1, Slc35a4, Apbb3, Tmco6, Wdr55, Hars1, Hars2, Zmat2, Pcdhgc3, Pcdhgc4,
Diaph1, Hdac3, Rell2, Dele1, 1700086O06Rik, Rnf14, Gnpda1, Ndfip1, Arhgap26, Nr3c1, Yipf5, Lars1, Tcerg1, Trim36, ENSMUSG00000103616, Pggt1b, Fem1c, Ticam2, Commd10, ENSMUSG00000117588, Dmxl1, Tnfaip8, ENSMUSG00000086600, Hsd17b4, Srfbp1,
Snx24, Cep120, Phax, Aldh7a1, Lmnb1, Prrc1, Slc12a2, Isoc1, Synpo, Rps14, Tcof1, Slc26a2, Csnk1a1, Pcyox1l, Grpel2, 1500015A07Rik, Ablim3, Adrb2, Gm9949, Napg, Txnl1, Wdr7, Fech, Nars1, Malt1,
Sec11c, Chmp1b, Gm50169, Mppe1, Tubb6, Prelid3a, Ptpn2, Seh1l, Gm26910, Ldlrad4, Rnmt, Mims1, Tcf4, Poli, Mbd2, Elac1, Me2, Ska1, Cxxc1, Mbd1, Acaa2, ENSMUSG00000088689, Gm23119, Lipg, Rpl17,
Gm23301, Snord58b, Dym, Smad7, Hdhd2, Haus1, Pstpip2, Adnp2, Rbfa, Naa12, Txnl4a, Slc66a2, Ctdp1, Gm50209, Gm50211, Nfatc1, Atp9b, Sall3, Mbp, Zfp236, Gm10524, Cndp2, Socs6, Dok6, Mrpl21,
Ighmbp2, Cpt1a, Chka, Tcirg1, Unc93b1, ENSMUSG00000024869, Gm16312, Nudt8, 4833408A19Rik, Ankrd13d, Kdm2a, Rhod, A930001C03Rik, Pcx, Rce1, Top6bl, Rbm14, Gm21992, Ccs, Ccdc87, Zdhhc24, Dpp3, Mrpl11, B4gat1, Gm50388,
Brms1, Klc2, ENSMUSG00000117710, Eif1ad, Banf1, Ccdc85b, Mus81, Snx32, Ap5b1, Rnaseh2c, Rela, Sipa1, Map3k11, Pcnx3, Gm50315, Malat1, Gm37376, ENSMUSG00000043488, Neat1, ENSMUSG00000098986, Tigd3, Dpf2, Gm42067, Pola2, Syvn1,
Mrpl49, Fau, Vps51, Snx15, Ppp2r5b, Atg2a, Cdc42bpg, Rasgrp2, Nrxn2, Rps6ka4, Prdx5, Trmt112, Esrra, Plcb3, Ppp1r14b, Vegfb, Dnajc4, Stip1, Macrod1, Cox8a, Rcor2, Mark2, Zfta, Rtn3, ENSMUSG00000118280,
Slc3a2, Gm25855, ENSMUSG00000108414, Tmem179b, Taf6l, Zbtb3, Bscl2, Gng3, Uqcc3, Ints5, B3gat3, Mta2, Eef1g, Incenp, ENSMUSG00000118100, Fth1, Dagla, Syt7, Tmem216, Ddb1, Tkfc, Vps37c, Cd5, Prpf19, Ms4a7,
Mrpl16, Stx3, Osbp, Dtx4, Fam111a, Tle4, Psat1, Cep78, C130060C02Rik, Gnaq, Vps13a, ENSMUSG00000046388, Prune2, Rfk, Ostf1, Nmrk1, Carnmt1, D030056L22Rik, Cemip2, 2410080I02Rik, Klf9, Apba1, Tjp2, Pabir1, Zng1,
Dock8, Vldlr, Rfx3, Glis3, Cdc37l1, Ak3, Rcl1, Jak2, Insl6, Plgrkt, A930007I19Rik, Ermp1, Ranbp6, Sgms1, Sgms1os1, Minpp1, Gm54639, Atad1, Pten, Rnls, Stambpl1, Fas, Ifit3b, Kif20b, Rpp30,
Pcgf5, Gm47735, Fgfbp3, Cep55, ENSMUSG00000069554, Fra10ac1, Slc35g1, Noc3l, Tbc1d12, Hells, Sorbs1, Aldh18a1, Ccnj, Zfp518a, Mir8092, Tm9sf3, Pik3ap1, Lcor, Arhgap19, Frat1, Zdhhc16, Exosc1, Mms19, Ubtd1, Avpi1,
Marveld1, Zfyve27, R3hcc1l, Hps1, Gm16244, Entpd7, Dnmbp, Chuk, Bloc1s2, Sec31b, Hif1an, Slf2, Sema4g, Lzts2, Sfxn3, Pdzd7, ENSMUSG00000117848, Kazald1, Fbxw4, Npm3, Gm15491, Pprc1, Pitx3, Nfkb2, 4833438C02Rik,
Fbxl15, Slc68a1, Borcs7, Cnnm2, Nt5c2, Taf5, Pdcd11, Atp5mk, Sh3pxd2a, Sfr1, Gsto1, Gsto2, Xpnpep1, Add3, Mxi1, Smndc1, ENSMUSG00000117768, ENSMUSG00000097636, Dusp5, Gm50394, Shoc2, Bbip1, Gpam, ENSMUSG00000118099, Tcf7l2,
Dclre1a, Nhlrc2, Ccdc186, Ablim1, Trub1, Atrnl1, Eno4, Rab11fip2, ENSMUSG00000091378, ENSMUSG00000043623, Fam204a, Cacul1, ENSMUSG00000092655, Nanos1, Eif3a, Dennd10, Prdx3, Fam171a1, Nmt2, Rpp38, Meig1, Dclre1c, Suv39h2, Fam107b, Frmd4a,
Mcm10, Optn, Camk1d, Sec61a2, ENSMUSG00000085818, Usp6nl, ENSMUSG00000118578, Celf2, Taf3, ENSMUSG00000103570, Pfkfb3, Gm37975, Rsu1, Gm13270, St8sia6, Stam, Stamos, Arl5b, Nsun6, Skida1, Dnajc1, Commd3, Abi1, Acbd5, Yme1l1,
Mastl, Spopl, Psd4, Cacna1b, Ehmt1, Pnpla7, Mrpl41, Nsmf, ENSMUSG00000092845, Tubb4b, Ndor1, Tmem203, Tprn, Anapc2, Ssna1, Grin1, Uap1l1, Abca2, Paxx, C8g, Fbxw5, Traf2, Edf1, Rabl6, Ubac1,
Tmem250, Qsox2, Dnlz, ENSMUSG00000086779, Snapc4, Gm13563, Pmpca, Entr1, Egfl7, Gm20532, Agpat2, Surf6, Med22, Rpl7a, Gm23969, Surf4, Stkld1, Slc2a6, Vav2, Wdr5, Gm25541, Gm13421, Mrps2, Ralgds, Tsc1,
Barhl1, Ttf1, Setx, Med27, Coq4, Trub2, Slc27a4, Cercam, Gle1, Sptan1, Set, Zdhhc12, Zer1, Tbc1d13, Endog, Kyat1, Lrrc8a, ENSMUSG00000100747, Nup188, Dolk, Sh3glb2, Miga2, Crat, Ptpa, Cstad,
Tor1b, BC005624, Usp20, Fnbp1, Gpr107, D330023K18Rik, Ass1, Fubp3, Abl1, Aif1l, Pomt1, ENSMUSG00000086216, Uck1, Ciz1, Bbln, Ptges2, Slc25a25, Eeig1, St6galnac4, Fpgs, Cdk9, Mir2861, Mir3960, Sh2d3c, Ttc16,
Ptrh1, Stxbp1, ENSMUSG00000085397, Niban2, Gm13523, Slc2a8, Garnl3, Ralgps1, Gapvd1, Phf19, Traf1, Rab14, Gsn, Morn5, Ndufa8, Mrrf, Rbm18, Strbp, Dennd1a, Nek6, Rpl35, Scai, Ppp6c, Arhgap15, Qtman,
Zeb2, Zeb2os, Acvr2a, Orc4, Mbd5, Epc2, Rif1, Arl5a, A430018G15Rik, Stam2, Arl6ip6, Prpf40a, ENSMUSG00000084938, 4930555B11Rik, Pkp4, Ccdc148, Wdsub1, ENSMUSG00000086603, Baz2b, Ly75, Rbms1, Psmd14, Dpp4, Gm13565, Gca,
Ppig, Phospho2, Cfap210, Ssb, Ubr3, Tlk1, Slc25a12, Hat1, Sp3os, Ola1, Sp9, Atp5mc3, Lnpk, ENSMUSG00000087205, Hoxd13, Mtx2, Rbm45, Osbpl6, Cwc22, Itga4, Itprid2, Nup35, Zc3h15, Clp1, Slc43a1,
Ssrp1, P2rx3, Ptprj, Mtch2, Kbtbd4, Ndufs3, Ptpmt1, ENSMUSG00000091037, Celf1, Slc39a13, Madd, Arfgap2, Ckap5, Arhgap1, Zfp408, Harbi1, Atg13, Dgkz, Creb3l1, ENSMUSG00000087018, Pex16, Prdm11, Trp53i11, Ext2, Hsd17b12,
Api5, Traf6, Commd9, Cd44, Cat, Nat10, Caprin1, Lmo2, Cstf3, Tcp11l1, Depdc7, Prrg4, Rcn1, Pax6, Elp4, Immp1l, Dnajc24, ENSMUSG00000074981, Arl14ep, Kif18a, Lgr4, Lpcat4, Slc12a6, ENSMUSG00000096764, Katnbl1,
Emc7, Aqr, Cdin1, Gm13977, G630016G05Rik, ENSMUSG00000086328, Rasgrp1, Gpr176, Bmf, Bub1b, Inafm2, Disp2, Ivd, Knl1, Rad51, Rmdn3, Rhov, Vps18, Chac1, Ino80, Oip5os1, Rtf1, Itpka, Ltk, Tyro3,
Mga, Mapkbp1, Ehd4, Vps39, Haus2, Lrrc57, Stard9, Cdan1, AV039307, Ttbk2, Tubgcp4, Zscan29, Map1a, Pdia3, Catsper2, Ell3, Serf2, Mfap1b, Wdr76, Mfap1a, Golm2, Gm14019, Ctdspl2, Mageb3, Spg11,
Sord, Shf, Gatm, Spata5l1, Slc30a4, Myef2, Cep152, Secisbp2l, Galk2, Blvra, Ncaph, Dusp2, Fahd2a, Nphp1, Mtln, Bub1, Bcl2l11, Tmem87b, Zc3h8, Ttl, ENSMUSG00000087151, Gm14029, Slc20a1, Gm56350, Ckap2l,
Gm14023, Snrpb, Vps16, Pced1a, Mrps26, 4930473A02Rik, Ubox5, Fastkd5, Lzts3, Ddrgk1, Itpa, Slc4a11, Dnaaf9, Atrn, ENSMUSG00000085566, Hspa12b, Adissp, ENSMUSG00000087405, Spef1, Cdc25b, Ap5s1, Mavs, Rnf24, Smox, Rassf2,
Tmem230, Pcna, ENSMUSG00000087377, Cds2, Gpcpd1, Shld1, Mcm8, Trmt6, Crls1, Gm14104, Tmx4, Jag1, Tasp1, Kif16b, Kif16bos, Snrpb2, Dstn, Rrbp1, Snx5, Mgme1, Kat14, Pet117, Zfp133-ps, Polr3f, Dzank1,
Sec23b, Dtd1, Naa20, Crnkl1, Cfap61, Kiz, Xrn2, Gzf1, Cst3, Apmap, Acss1, E130215H24Rik, Pygb, Gins1, Nanp, Nsfl1c, Fkbp1a, ENSMUSG00000087433, Psmf1, Fam110a, Scrt2, Csnk2a1, Tbc1d20, Rbck1, Trib3,
Bcl2l1, Pdrg1, Xkr7, Plagl2, Pofut1, Kif3b, Nol4l, ENSMUSG00000079001, Commd7, Dnmt3b, ENSMUSG00000079000, Mapre1, Efcab8, E2f1, Zfp341, ENSMUSG00000097602, Chmp4b, Raly, Eif2s2, Map1lc3a, Trp53inp2, Ggt7, Gss, ENSMUSG00000085010, Trpc4ap,
Edem2, Mmp24os1, Uqcc1, Ergic3, 6430550D23Rik, Spag4, Cpne1, Rbm12, Gm28036, Nfs1, Romo1, Rbm39, Phf20, Cnbd2, Scand1, Aar2, Dlgap4, 4930405A21Rik, Tgif2, 5730471H19Rik, Ndrg3, Dsn1, Samhd1, Rpn2, Mroh8,
Manbal, Tti1, Rprd1b, Tgm2, Ralgapb, Ppp1r16b, Sack1d, Mafb, Zhx3, Chd6, Gm45447, Oser1, ENSMUSG00000099632, Fitm2, ENSMUSG00000053353, Ttpal, Serinc3, 0610039K10Rik, Ywhab, Sdc4, Sys1, Gm14302, Gm20458, Dbndd2, Pigt,
Dnttip1, Wfdc3, Acot8, Zswim3, Ctsa, Neurl2, Pcif1, Zfp335, Zfp335os, Slc12a5, Ncoa5, Slc35h1, Elmo2, Zmynd8, Ncoa3, Gm11464, Prex1, Arfgef2, Cse1l, Stau1, Ddx27, Kcnb1, 1110018N20Rik, Slc9a8, Rnf114,
Spata2, Snai1, Ube2v1, ENSMUSG00000085914, Gm20431, Peds1, Cebpb, Gm14321, Ptpn1, Pard6b, Adnp, Nfatc2, Atp9a, Zfp217, Pfdn4, Gm16796, Aurka, Cstf1, Cass4, Rtf2, LOC118568483, Rbm38, Zbp1, Pmepa1, Pmepa1os,
Rab22a, Ppp4r1l-ps, Vapb, Npepl1, Gnas, Ctsz, Atp5f1e, Taf4, 4921531C22Rik, Lsm14b, Psma7, Ss18l1, Osbpl2, Adrm1, Dido1, Ythdf1, Arfgap1, Ppdpf, Fndc11, Gmeb2, Rtel1, Zgpat, Arfrp1, Zbtb46, Tpd52l2,
Dnajc5, Uckl1, Zfp512b, Samd10, Rgs19, Pcmtd2, Polr3k, Pex2, Hey1, Mrps28, Tpd52, Zbtb10, Fabp5, Impa1, Lrrcc1, E2f5, Rbis, Ca2, Ythdf3, Mtfr1, Pde7a, ENSMUSG00000082766, ENSMUSG00000048106, Tbl1xr1, Gm43672,
Nceh1, Fndc3b, Mecom, Mynn, Sec62, ENSMUSG00000097786, Gpr160, Phc3, Prkci, Skil, Zmat3, Actl6a, Fxr1, Gm43077, Dnajc19, Atp11b, Dcun1d1, ENSMUSG00000085655, Acad9, Zfp267, Anxa5, 1810062G17Rik, Mir7009, Ccna2, Bbs7,
Afg2a, Nudt6, Ankrd50, Hspa4l, Plk4, Mfsd8, Abhd18, Gm2011, Pgrmc2, D3Ertd751e, Sclt1, Noct, Elf2, 4930577N17Rik, Rab33b, Gm38160, 5031434O11Rik, ENSMUSG00000104166, Maml3, Exosc8, Alg5, Rfxap, Pfn2, Serp1, Eif2a,
Siah2, 4930593A02Rik, P2ry1, Dhx36, Miso1, Ssr3, ENSMUSG00000048916, Tiparp, 4931440P22Rik, Mir8120, Shox2, Rsrc1, 1110032F04Rik, Gm17641, Ift80, Smc4, Trim59, Kpna4, Ppm1l, Nmd3, Pdgfc, Ctso, Trim2, ENSMUSG00000074513, Glt28d2,
Gm37240, ENSMUSG00000106508, Lrba, Dclk2, Etv3, Arhgef11, ENSMUSG00000093230, Mettl25b, Isg20l2, Crabp2, Smg5, Pmf1, Mex3a, Ubqln4, Lamtor2, Arhgef2, ENSMUSG00000093390, Rit1, Msto1, Rusc1, Scamp3, Mtx1, Trim46, Efna1, Adam15,
Zbtb7b, Pbxip1, Chrnb2, Il6ra, Gm42809, Atp8b2, Tpm3, Rab13, Rps27, Jtb, Dennd4b, Gatad2b, Ints3, Ilf2, Snapin, Mrpl9, Oaz3, Pogz, Psmb4, Rfx5, Pi4kb, ENSMUSG00000085956, Psmd4, Pip5k1a, Vps72,
Mir8099-1, Sema6c, Cdc42se1, Mllt11, Cers2, ENSMUSG00000093424, Arnt, Ctss, Ensa, Prpf3, Gm26594, Mrps21, C920021L13Rik, Ciart, Plekho1, Vps45, Otud7b, Bola1, H2ac21, H2ac20, Gm15444, ENSMUSG00000106431, H2ac19, ENSMUSG00000106587, H2ac18,
Gm20634, ENSMUSG00000105610, H4c14, Gm38227, Gm42743, H3c13, H2bc18, Gm20628, ENSMUSG00000097299, ENSMUSG00000097539, ENSMUSG00000064796, Terc, Txnip, Lix1l, Pex11b, Gm42957, Ankrd35, Pias3, Gphr, Gja5, Acp6, Pde4dip, Notch2, Igsf3, Tspan2,
Tspan2os, Sike1, Csde1, Nras, Trim33, Magi3, Lrig2, ENSMUSG00000105659, Slc16a1, Tafa3, Ppm1j, Rhoc, Mov10, Wnt2b, Inka2, Rap1a, Dennd2d, Lrif1, Kcna3, Gnai3, Cyb561d1, Psma5, ENSMUSG00000085102, Sort1, Gm12523,
Celsr2, Sars1, ENSMUSG00000088185, Gm43435, Tmem167b, Taf13, Wdr47, Clcc1, Stxbp3, Prmt6, ENSMUSG00000105509, Rnpc3, Extl2, Slc30a7, Rtca, Dbt, Slc72a1, Slc35a3, Rwdd3, Alg14, Arhgap29, ENSMUSG00000057359, Mir760, ENSMUSG00000105057, Gm4610,
Bcar3, Pde5a, Arln, 4933405D12Rik, Usp53, Sec24d, Mettl14, Prss12, ENSMUSG00000105784, Tifa, Ap1ar, Gm43653, Gar1, Sec24b, Lef1, Lef1os1, Hadh, Cyp2u1, ENSMUSG00000097761, Cenpe, Cisd2, Ube2d3, 4930539J05Rik, Manba, Nfkb1,
Slc39a8, Dnajb14, Lamtor3, Gm43689, Dapp1, Adh5, Metap1, Eif4e, Mir1956, Gbp3, Pkn2, 9530052C20Rik, Gm43646, Lmo4, Sh3glb1, Znhit6, Bcl10, 2410004B18Rik, Ssx2ip, Rpf1, Ttll7, Gm43573, Dnajb4, Fubp1, Miga1,
Usp33, Zzz3, St6galnac3, Zranb2, ENSMUSG00000105834, Ankrd13c, Srsf11, Lrrc40, Gm43362, Tmem68, Tgs1, Bpnt2, Ubxn2b, Sdcbp, Rab2a, Chd7, Asph, ENSMUSG00000092724, Cfap418, Plekhf2, Trp53inp1, Ccne2, Ints8, Dpy19l4, Gem,
Cibar1, Otud6b, Tmem64, Osgin2, Ripk2, Parail, Wwp1, Ccnc, Ufl1, Bach2, Casp8ap2, Ankrd6, Rragd, Ube2j1, 4933421O10Rik, Smim8, Zfp292, C9orf72, ENSMUSG00000084828, Aco1, Tzmp1, Dnaja1, Mir207, Smu1, B4galt1,
Bag1, Chmp5, Nfx1, Ube2r2, Ubap2, Dcaf12, Ubap1, Myorg, Enho, Gm12406, Rpp25l, Dnajb5, Fancg, Pigo, Stoml2, Atosb, ENSMUSG00000096974, Cd72, Sit1, Arhgef39, Hint2, Reck, Glipr2, Clta, Gne,
Gm12493, Zbtb5, 1700055D18Rik, Fbxo10, Exosc3, Dcaf10, Ncbp1, Tstd2, Xpa, Nans, Trim14, Gm16731, Coro2a, Tbc1d2, Col15a1, Alg2, Sec61b, Nr4a3, Tex10, Fktn, Tmem38b, Rad23b, Elp1, Abitram, Epb41l4b,
Ecpas, Dnajc25, ENSMUSG00000092345, Gng10, Susd1, Inip, Snx30, Slc31a1, Fkbp15, Bspry, Akna, Whrn, Atp6v1g1, Tmem268, Trim32, Tle1, C630043F03Rik, Kdm4c, ENSMUSG00000085482, Dmac1, Ttc39b, Psip1, Ccdc171, Rraga, Plin2,
Rps6, Acer2, Mllt3, Gm12631, Focad, Klhl9, Gm26566, Mtap, Cdkn2a, Cdkn2b, Caap1, Plaa, Mysm1, ENSMUSG00000086251, Hook1, 9530080O11Rik, 0610025J13Rik, Tm2d1, ENSMUSG00000088548, Usp1, Atg4c, Itgb3bp, Raver2, Pde4b, Sgip1,
Slc35d1, Oma1, Dhcr24, Acot11, Ssbp3, Tmem59, Tceanc2, Lrrc42, Ift25, Ndc1, Lrp8, Lrp8os3, Czib, Cpt2, Scp2, Orc1, Prpf38a, Cc2d1b, Gm12743, Zfyve9, Btf3l4, Kti12, Nrdc, Osbpl9, Rnf11,
9630013D21Rik, Faf1, Spata6, Cmpk1, Mob3c, Mknk1, Nsun4, ENSMUSG00000028698, Ipp, Gpbp1l1, Ccdc17, C530005A16Rik, Nasp, Tesk2, Hpdl, Zswim5, Urod, Hectd3, Kif2c, Eri3, Dmap1, Atp6v0b, Ipo13, St3gal3, Kdm4a,
Med8, Szt2, Elovl1, Slc2a1, Ppih, Ppcs, Zmynd12, Foxj3, Scmh1, Ctps1, Nfyc, Rims3, Exo5, Zfp69, Smap2, Zmpste24, Ppt1, Cap1, Mycl, Heyl, Bmp8a, Macf1, Ndufs5, Akirin1, Mycbp,
Rragc, Gm12905, Pou3f1, ENSMUSG00000098760, Fhl3, Yrdc, 1110065P20Rik, Epha10, Cdca8, Airim, Gnl2, Dnali1, Snip1, Zc3h12a, Stk40, Eva1b, Trappc3, Ago3, Ago4, AU040320, Ncdn, Zmym4, Zmym1, Tmem35b, Rbbp4,
Zbtb8os, Khdrbs1, Ptpru, Srsf4, Tmem200b, Gm50475, ENSMUSG00000077323, Gm28872, Taf12, Rab42, Snora73a, Snhg3, Phactr4, Sesn2, Dnajc8, Xkr8, ENSMUSG00000081647, Ppp1r8, Stx12, Gm13033, Fam76a, Fgr, Ahdc1, Wasf2, Map3k6,
Tmem222, Wdtc1, Tent5b, Zdhhc18, Pigv, Arid1a, Rps6ka1, Hmgn2, Sh3bgrl3, Pdik1l, Pafah2, Stmn1, ENSMUSG00000092812, Aunip, Mtfr1l, Man1c1, Clic4, Srrm1, Rcan3, Nipal3, Ifnlr1, Srsf10, Hmgcl, Gale, Pithd1,
Eloa, ENSMUSG00000059291, E2f2, Luzp1, Kdm1a, Ephb2, Cdc42, Hspg2, Usp48, Rap1gap, Rap1gapos, Hp1bp3, Sh2d5, Ddost, Pink1, ENSMUSG00000098364, Mul1, Otud3, Micos10, Capzb, Akr7a5, Slc66a1, Aldh4a1, Szrd1, Fbxo42,
Zbtb17, Plekhm2, Efhd2, Gm29367, Fhad1, 4930455G09Rik, Tmem51, Tmem51os1, Prdm2, Dhrs3, Vps13d, Tnfrsf1b, Zfp984, Gm20707, Zfp933, Agtrap, Mad2l2, Fbxo6, Mtor, Exosc10, Srm, Tardbp, Lzic, Nmnat1, Eno1,
Park7, Thap3, Phf13, Klhl21, Gm9768, Zbtb48, Nol9, Tas1r1, Plekhg5, Espn, Acot7, Gpr153, Kcnab2, Nphp4, Dffb, Cep104, Lrrc47, Trp73, Ttc34, Gm20421, Pank4, Rer1, Morn1, Ski, Prkcz,
Tmem52, Fndc10, Ssu72, Tmem240, 1500002C15Rik, Atad3a, Atad3aos, Vwa1, Mrpl20, Ccnl2, Aurkaip1, Dvl1, Plekhn1, Pex1, Rbm48, Gatad1, Krit1, Ankib1, Akap9, Cldn12, Abcb4, Dmtf1, Pclo, Gm29254, Rsbn1l,
A630072M18Rik, Ptpn12, Fam185a, Ccdc146, Armc10, Fbxl13, Pmpcb, Psmc2, Dnajc2, Orc5, 6030443J06Rik, ENSMUSG00000106269, 5031425E22Rik, Gm43566, ENSMUSG00000105987, Pus7, Rint1, ENSMUSG00000086697, Gm55896, Klhl7, Cdk5, Fastk, Tmub1, ENSMUSG00000105858, Agap3,
ENSMUSG00000104190, Abcf2, Chpf2, Nub1, Rheb, Galnt11, ENSMUSG00000054116, 1700096K18Rik, Paxip1, Insig1, Gm26608, Nom1, Tyms, Selenoi, Mapre3, ENSMUSG00000106229, Tmem214, Agbl5, Ost4, Khk, Preb, Slc5a6, Atraid, Cad, Slc30a3,
Eif2b4, Snx17, Zfp513, Ppm1g, Nrbp1, Gm9970, Krtcap3, Gpn1, ENSMUSG00000107142, Mrpl33, Ppp1cb, Gm43312, Yes1, ENSMUSG00000107277, Gm43852, Prr14l, Depdc5, Ywhah, Ctbp1, Maea, Uvssa, Fam53a, ENSMUSG00000097271, Fgfr3, Letm1,
Nsd2, Zfyve28, Cfap99, Fam193a, Tnip2, Slc75a1, Nop14, Grk4, Rgs12, Acox3, Sh3tc1, Ablim2, Sorcs2, Tada2b, Cfap184, Tbc1d14, D5Ertd579e, Mrfap1, Man2b2, Wfs1, Gm26647, Crmp1, Bod1l, Cpeb2, Gm43020,
Fbxl5, Gm43182, Gm42555, Gm43183, Gm43184, Tapt1, Gm42984, Lap3, Ncapg, 1600023N17Rik, Lcorl, ENSMUSG00000105459, ENSMUSG00000029089, Dhx15, 9230114K14Rik, Pi4k2b, Zcchc4, Anapc4, Rbpj, Stim2, Pcdh7, 4932441J04Rik, Arap2, Rell1, Tbc1d1,
Klf3, ENSMUSG00000097640, ENSMUSG00000106205, Klhl5, Rfc1, Ugdh, Smim14, Gm43552, ENSMUSG00000107195, Ube2k, Pds5a, N4bp2, ENSMUSG00000106978, Rhoh, Apbb2, Atp8a1, Gm5108, Gnpda2, Atp10d, Nfxl1, Nipal1, Slc10a4, Fryl, Ociad1, Dcun1d4,
Sgcb, Gm43799, Snora26, Dancr, Gm43416, Rasl11b, Scfd2, Chic2, Tmem165, Clock, Gm7467, Aasdh, Ppat, Paics, Spmap2l, Cenpc1, Uba6, Rufy3, Grsf1, Mob1b, Cox18, Ankrd17, Gm9958, Mthfd2l, Parm1,
Cdkl2, G3bp2, ENSMUSG00000088949, Uso1, Naaa, Nup54, Scarb2, Septin11, Gm43173, Antxr2, Cfap299, ENSMUSG00000089809, Vamp9, Sec31a, Lin54, Hpse, Arhgap24, Ptpn13, Aff1, Klhl8, Thoc2l, Lrrc8b, Lrrc8d, Zfp326, Barhl2,
Zfp644, Gm28039, Cdc7, Btbd8, Gm26692, ENSMUSG00000105421, Gfi1, ENSMUSG00000090030, Dr1, Pigg, Gm43081, Pcgf3, Tmem175, Gak, Idua, Zfp1007, A430073D23Rik, Zfp605, Chfr, Pgam5, Fbrsl1, Gm42596, Ep400, Gm15559, Ulk1,
Pitpnb, ENSMUSG00000099219, Gm27680, 2900026A02Rik, Ficd, Sart3, Iscu, Coro1c, Ssh1, Svop, Alkbh2, Ung, Mmab, Mvk, Fam222a, Gltp, Tchp, Gm57857, 4930519G04Rik, 2210016L21Rik, Sppl3, Cabp1, Rnf10, Coq5, Dynll1,
ENSMUSG00000086368, Triap1, Gatc, ENSMUSG00000081282, Pxn, Rab35, 1110006O24Rik, Bicdl1, Cit, Suds3, ENSMUSG00000086047, Taok3, Vsig10, ENSMUSG00000072688, Wsb2, Rfc5, ENSMUSG00000086075, Ksr2, Fbxo21, ENSMUSG00000088085, Med13l, Plbd2, Slc8b1, Ddx54, Rita1,
Rasal1, Dtx1, Hectd4, Trafd1, Gm42020, Naa25, Tmem116, Erp29, Mapkapk5, Adam1a, Gm42878, Acad12, Acad10, Brap, Sh2b3, Cux2, Pptc7, Vps29, Rad9b, Arpc3, Atp2a2, P2rx7, P2rx4, Camkk2, Gm43684,
Anapc5, Kdm2b, Tmem120b, Rhof, Gm38102, AI480526, Psmd9, Mlxip, Gm15747, Vps33a, Clip1, Gm43797, Gm42651, Kntc1, Rsrc2, Denr, Ccdc62, Vps37b, ENSMUSG00000106261, Abcb9, Ogfod2, ENSMUSG00000085433, Pitpnm2, Cdk2ap1, Kmt5a,
Tmed2, Atp6v0a2, Ccdc92, Zfp664, Rflna, Gm42838, Gm32585, Scarb1, Bri3bp, Slc15a4, Gm43474, Stx2, Ran, Mmp17, Psph, Nupr2, Vkorc1l1, Gusb, Asl, Kctd7, Rabgef1, Sbds, Tyw1, Castor2, Gm15627,
Clip2, Gm42884, Mir7228, Eif4h, Limk1, Tmem270, Bud23, Dnajc30, Vps37d, Mlxipl, Tbl2, Bcl7b, Baz1b, Fzd9, Ywhag, Dtx2, Polr2j, Orai2, Sh2b2, Ift22, 4933404O12Rik, Fis1, Plod3, Znhit1, Vgf,
Srrt, Actl6b, Mospd3, ENSMUSG00000105408, Irs3, Nyap1, Spacdr, Ppp1r35, Zscan21, Cops6, Ap4m1, Mcm7, Cnpy4, Taf6, Lamtor4, Gpc2, Stag3, Gm43720, Zfp68, Gm42815, A430033K04Rik, Pdgfa, Dnaaf5, Get4, Adap1,
Gpr146, Chlsn, Zfand2a, Micall2, Mafk, Mad1l1, Snx8, Chst12, Lfng, Gm43703, Brat1, Sdk1, Foxk1, Ap5z1, Radil, Wipi2, ENSMUSG00000097559, Fscn1, Ints15, Gm42501, Zdhhc4, ENSMUSG00000089889, Daglb, Fam220a, Smim10l3,
Cyth3, Ccz1, Lmtk2, Bhlha15, Bri3, Baiap2l1, Dmrt1i, Trrap, Arpc1a, Arpc1b, Pdap1, Bud31, Ptcd1, Cpsf4, Atp5mf, Zfp655, Rnf6, Cdk8, Usp12, ENSMUSG00000104845, Lnx2, Polr1d, Flt3, Gm26597, Slc46a3,
Slc7a1, Ubl3, Gm15409, ENSMUSG00000108207, Hmgb1, B3glct, Pds5b, Vps50, Bet1, Casd1, Pon2, Sem1, C1galt1, Mios, Coxfa4, Phf14, Tmem106b, Tmem168, Samtor, Foxp2, Mdfic, Tes, Gm15473, Capza2, St7,
ENSMUSG00000098567, ENSMUSG00000098874, Ing3, Fam3c, Zfp800, Gcc1, Arf5, Rbm28, Impdh1, Ccdc136, ENSMUSG00000092956, Atp6v1f, Tspan33, Ahcyl2, Ube2h, 1700095J07Rik, Zc3hc1, Cep41, Copg2, ENSMUSG00000085321, Lncpint, Mkln1, Mkln1os, Chchd3, Exoc4,
Gm1401, Slc35b4, Akr1b1, Bpgm, Agbl3, Tmem140, Cyren, Wdr91, Cnot4, D630045J12Rik, Zc3hav1l, Zc3hav1, Ift56, Ubn2, Fmc1, Tbxas1, Hipk2, Parp12, 4930599N23Rik, Kdm7a, Gm49041, Mkrn1, Gm10244, Braf, Agk,
Dennd11, Ssbp1, Ephb6, Tpk1, Pdia4, Zfp786, Zfp398, Zfp282, Zfp212, Zfp783, Zfp777, ENSMUSG00000092928, Zfp746, Lrrc61, Malsu1, Fam221a, Cycs, 5430402O13Rik, Gm32479, Hnrnpa2b1, Cbx3, Hoxa4, Hibadh, Gm24355, Jazf1,
Mturn, Gm28402, Znrf2, Ggct, Gars1, Lsm5, Avl9, Kbtbd2, ENSMUSG00000108080, Nt5c3, Vmn1r4, Herc6, Lancl2, Vopp1, Herc3, Tigd2, Gng12, ENSMUSG00000053442, Gadd45a, E230016M11Rik, Serbp1, Rpia, Eif2ak3, Krcc1, Mir8112,
Rmnd5a, Rnf103, Chmp3, ENSMUSG00000107406, Polr1a, Ptcd3, Atoh8, Tgoln1, Tmsb10, Suclg1, Mrpl19, ENSMUSG00000079511, Ccdc142, Mrpl53, ENSMUSG00000087578, Mogs, Dctn1, Mob1a, Tet3, B230319C09Rik, Tex261, Nagk, Paip2b, Zfp638, Exoc6b,
Spr, Sfxn5, Rab11fip5, Alms1, Nat8f4, Timcc, Pcyox1, Tia1, C87436, Pcbp1, 1600020E01Rik, Mxd1, Snrnp27, Aak1, 2610306M01Rik, Nfu1, Gfpt1, Rab43, Isy1, Gm5577, H1f10, ENSMUSG00000106591, Rpn1, ENSMUSG00000108010, Ruvbl1,
Sec61a1, Gm44430, Kbtbd12, Mcm2, Txnrd3, Zxdc, Iqsec1, Nup210, Hdac11, Mrps25, ENSMUSG00000045095, Lrig1, Kbtbd8, ENSMUSG00000085413, Suclg2, Eogt, Gm44065, Tmf1, Arl6ip5, Foxp1, Gm20696, Eif4e3, Rybp, Shq1, Ppp4r2,
Crbn, Sumf1, Bhlhe40, 0610040F04Rik, Arl8b, Edem1, Rad18, Thumpd3, Gm43868, Setd5, Gt(ROSA)26Sor, Mtmr14, Brpf1, Gm43935, Creld1, Emc3, Fancd2, Tatdn2, Sec13, Atg7, Tamm41, Mkrn2, Rpl32, Snora7a, Mbd4,
Ift122, Tmcc1, Zfand4, Gm44103, Zfp637, Zfp239, Hnrnpf, ENSMUSG00000042087, Csgalnact2, Ret, Dcp1b, Adipor2, Rad52, ENSMUSG00000097831, Kdm5a, Gm44260, Pex26, Usp18, M6pr, Phc1, Apobec1, Gm5112, Foxj2, Gm26826, Necap1,
Pex5, Clstn3, Lpcat3, Ptpn6, Gm20531, Spsb2, Ptms, Mlf2, Zfp384, Chd4, Mir7045, Nop2, ENSMUSG00000030337, 4930417O13Rik, Ndufa9, Rad51ap1, Ferry3, Tigar, Cracr2a, Gm42738, ENSMUSG00000056771, Tulp3, Gm26770, Rhno1, Itfg2,
Gm44000, 2310001H17Rik, Magohb, Borcs5, Dusp16, Gpr19, 2810454H06Rik, Atf7ip, Gm44140, H2aj, ENSMUSG00000105415, BC049715, Arhgdib, Strap, Dera, Plekha5, Recql, Golt1b, Cmas, Bcat1, Itpr2, Fgfr1op2, Ints13, Tm7sf3, Med21,
Ppfibp1, Mrps35, Klhl42, Ccdc91, ENSMUSG00000072660, Tmtc1, Caprin2, Tfpt, Prpf31, Cnot3, ENSMUSG00000085039, Tsen34, Mboat7, Leng9, Ppp1r12c, Kmt5c, Tmem238, Isoc2a, Zfp628, Zfp524, Fiz1, Gm44973, Zfp784, Zfp580, Zfp667,
Zfp583, Zfp28, Gm20715, Clcn4, Mir5620, Zscan18, ENSMUSG00000109594, Zfp110, Rps5, Zfp324, Zfp446, Trim28, Ube2m, Mzf1, Selenow, Nop53, ENSMUSG00000093249, Napa, Kptn, Dhx34, Ccdc9, Zc3h4, Tmem160, Arhgap35, Strn4,
Fkrp, Prkd2, Dact3, 9330104G04Rik, Hif3a, ENSMUSG00000108807, Mypop, ENSMUSG00000086533, Irf2bp1, Sympk, Foxa3, Dmwd, Six5, Meiosin, Qpctl, Snrpd2, Eml2, Rtn2, Ercc1, Polr1g, Ercc2, Klc3, A930016O22Rik, Mark4, Nkpd1,
Zfp235, Zfp61, Zfp94, Smg9, Phldb3, Rps19, Dedd2, ENSMUSG00000108523, Cic, Megf8, Ccdc97, Egln2, Itpkc, Coq8b, Sertad3, Sertad1, Pld3, 2310022A10Rik, Akt2, Zfp607b, Dll3, Supt5, Rps16, ENSMUSG00000077711, Plekhg2,
Zfp36, Gm44710, Paf1, Med29, Samd4b, Pak4, Rinl, Hnrnpl, Actn4, Map4k1, Eif3k, Fam98c, ENSMUSG00000099098, Psmd8, Yif1b, Spint2, Zfp568, Zfp14, Zfp382, Capns1, Tbcb, Polr2i, 1700020L13Rik, Wdr62, E130208F15Rik,
Nfkbid, Arhgap33, Proser3, Kmt2b, Mir3569, Etv2, Rbm42, Haus5, Gm21982, Tmem147, Tmem147os, Usf2, Gm17077, ENSMUSG00000097750, Lsr, Fam187b, Uba2, Pdcd2l, Gpi1, Gm12758, ENSMUSG00000086526, Garre1, Pepd, Cebpg, ENSMUSG00000108333,
Nudt19, ENSMUSG00000097509, Pdcd5, Dpy19l3, Zfp507, E130304I02Rik, Uri1, Gm30684, Ccne1, 1600014C10Rik, Plekhf1, Pop4, Gm28453, Zfp619, Gm33989, 2610021A01Rik, Zfp788, Zfp715, Shank1, Josd2, Emc10, Garin5a, Spib, Pold1, Vrk3,
Zfp473, Atf5, ENSMUSG00000074141, Nup62, Pnkp, Ptov1, Med25, Fuz, Gm15545, Prmt1, Irf3, Scaf1, Mir150, ENSMUSG00000110279, Gm45713, Flt3l, Pih1d1, Aldh16a1, Trpm4, Lin7b, Gys1, Ruvbl2, Bax, Bcat2, Dbp,
Sphk2, Rpl18, Cyth2, Gm45444, Tmem143, Syngr4, Nomo1, Kcnc1, Sergef, Gtf2h1, Hps5, Ldha, Tsg101, Uevld, Tmem86a, Gm45474, Zdhhc13, Nav2, Htatip2, Prmt3, Tubgcp5, Herc2, Gm34121, Ube3a, Klf13,
Gm32633, Fan1, Nsmce3, Tjp1, Tm2d3, Selenos, Gm45081, Chsy1, Lrrk1, Asb7, Lins1, Mef2a, 4833412C05Rik, Mctp2, Chd2, Chaserr, Akap13, AU020206, Abhd2, ENSMUSG00000108387, Polg, ENSMUSG00000108599, Ticrr, Kif7, Pex11a,
Wdr93, Zfp710, Gm21057, Idh2, Sema4b, Gm45206, Cib1, Gdpgp1, Ttll13, Vps33b, Rccd1, Hddc3, Fes, Blm, Crtc3, Iqgap1, Sec11a, Zfp592, Gm44899, Pde8a, 2900076A07Rik, Whamm, Ramac, Bnc1, ENSMUSG00000052779,
Stard5, Gm16638, Il16, Mesd, Gm49493, Fah, Zfand6, 2610206C17Rik, Tmem135, Gm44995, Picalm, 2310010J17Rik, Tmem126a, Gm44907, Tmem126b, Pcf11, Rab30, ENSMUSG00000074024, Nars2, C230038L03Rik, Gab2, Usp35, Kctd21, Alg8, Clns1a,
Rsf1os2, Aqp11, Pak1, Capn5, ENSMUSG00000097749, Lrrc32, Emsy, ENSMUSG00000086477, Thap12, Wnt11, Uvrag, Gm45185, Dgat2, Rps3, Snord15a, Arrb1, ENSMUSG00000097974, Xrra1, Spcs2, Rnf169, Chrdl2, Pold3, Pgm2l1, Gm34821, Ucp2,
Coa4, Rab6a, Mrpl48, Plekhb1, Fchsd2, Atg16l2, Stard10, Arap1, Clpb, Xntrpc, Rnf121, Xndc1, Pgap2, Nup98, Rhog, Trim68, Gm45527, Fhip1b, Gm45885, Smpd1, Trim3, Arfip2, ENSMUSG00000089847, Gm45799, Mrpl17,
Eif3f, Tmem9b, 4930431P19Rik, Dennd5a, Tmem41b, Zfp143, ENSMUSG00000073867, Swap70, Rnf141, Eif4g2, Mical2, Tead1, ENSMUSG00000085945, Bmal1, Btbd10, Far1, Copb1, Cyp2r1, Gm44777, Pik3c2a, ENSMUSG00000108461, Smg1, 4930583K01Rik, Coq7, Gde1,
Rexo5, Eri2, Lyrm1, Dcun1d3, Eef2k, Polr3e, Slc68a2, Cdr2, Gga2, Ubfd1, Ears2, Ndufab1, Dctn5, Palb2, Prkcb, Tnrc6a, Arhgap17, Lcmt1, Kdm8, Nsmce1, Il21r, Xpo6, Sbk1, Lat, Rabep2

Transcription factor: Tfap4 (transcription factor AP4)
